Organism: Rattus norvegicus
Source: Gene Ontology annotations
Aspect: biological process
Evidence codes: ISO sequence orthology

Genes annotated directly (1):
- Tp53 (tumor protein p53): involved in, ISO

Further genes annotated to more specific terms (18):
Acsl4, Atp5pf, Edn1, Il1a, Il1b, Map2k6, Mapk9, Mif, Oxt, P2rx7, P2ry2, Pla2g10, Pla2g3, Pla2g4a, Ptges, Tnfrsf11a, Tnfsf11, Trpv4

GO term: regulation of prostaglandin secretion
Any process that modulates the frequency, rate or extent of the regulated release of a prostaglandin from a cell.
Identifier: GO:0032306
Parent terms: is a regulation of icosanoid secretion; is a regulation of secretion by cell
Regulates: regulates prostaglandin secretion
Child terms with annotated genes: negative regulation of prostaglandin secretion (2); positive regulation of prostaglandin secretion (16)
